microRNA set: CYTIP
Species: Homo sapiens
Database: miEAA, miRTarBase mature

microRNAs (34):
- hsa-miR-1224-3p
- hsa-miR-1234-3p
- hsa-miR-125a-3p
- hsa-miR-138-2-3p
- hsa-miR-146a-5p
- hsa-miR-146b-5p
- hsa-miR-150-5p
- hsa-miR-26a-1-3p
- hsa-miR-26a-2-3p
- hsa-miR-26b-5p
- hsa-miR-335-5p
- hsa-miR-3663-5p
- hsa-miR-3691-3p
- hsa-miR-371a-5p
- hsa-miR-371b-5p
- hsa-miR-372-5p
- hsa-miR-373-5p
- hsa-miR-378a-5p
- hsa-miR-3925-5p
- hsa-miR-3934-5p
- hsa-miR-4668-3p
- hsa-miR-4789-3p
- hsa-miR-6131
- hsa-miR-616-5p
- hsa-miR-640
- hsa-miR-6731-3p
- hsa-miR-6778-3p
- hsa-miR-6790-3p
- hsa-miR-6821-3p
- hsa-miR-6843-3p
- hsa-miR-6848-3p
- hsa-miR-7107-5p
- hsa-miR-7153-5p
- hsa-miR-764
